# ILC, heart

Organism: Homo sapiens
Source: Human Reference Atlas ASCT+B tables
Organ: heart

Gene markers (1):
IL7R

Located in: cardiac muscle tissue of interatrial septum; left ventricle myocardium; cardiac muscle tissue of interventricular septum; right ventricle myocardium
